PMC7471622-mmc5.xlsx-down With Age Toddler adult-Unnamed 9
Homo sapiens, Enrichr library Rummagene signatures

Study: PMC7471622
Set type: gene sets mined from supplementary tables of open-access papers
Resource: https://rummagene.com/

Labelled down (113):
RBP4 BNC2 TGFB1I1 RPS7 CALR KDF1 TGFB2 PLXNA1 DCN VIL1 INSR ENG ADA RUNX1 NDUFV2 CEACAM7 GJC1 TIPARP CEACAM5 CEACAM6 PSG9 LUM TM4SF4 CDC42 TAGLN
NLE1 PROM1 TNC AKR1C1 EXT1 MET CLDN3 COL7A1 PPL MMP2 WNT5A VASP TGFBR2 PSG8 COL5A1 PSG1 NFIB THY1 MSC JUNB NOTCH2 DLL4 GRB2 PSG3 RHOB
DNPH1 COL12A1 PLAU SOD1 PSG7 ANXA1 ACTA2 PKM CCDC40 ITGB5 SH3PXD2B BSG CD63 LAMB3 ITGA5 MEF2C TGFBI PSG6 MMP14 EZR SGCB RPL38 EMP1 NR0B1 PDGFRA
CEACAM1 EGR2 PLOD1 LRP5 MYL6 JAG1 AKR1C4 ANO6 FLNA PSG4 ACVR1B AKR1C3 LAMB1 KRT17 WLS SEMA3E AKR1C2 HEY1 LAMC2 DSP PALB2 CTSB KAT2A PLXNB2 ITGA2
HNF1B KLF5 CA2 BAX ELF3 TAGLN2 GJA1 PGF ONECUT1 WWTR1 AKAP13 PFN1 AKT1
